mitochondrial genome maintenance
Homo sapiens, Harmonizome dataset GO Biological Process Annotations

The maintenance of the structure and integrity of the mitochondrial genome; includes replication and segregation of the mitochondrial chromosome. (Gene Ontology, GO_0000002)

Link: http://amigo.geneontology.org/amigo/term/GO:0000002
Set type: biological process
Association: gene-biological process associations from curated gene annotations
Measurement: association by literature curation

Genes (12):
- AKT3 (AKT serine/threonine kinase 3)
- LONP1 (lon peptidase 1, mitochondrial)
- MEF2A (myocyte enhancer factor 2A)
- MGME1 (mitochondrial genome maintenance exonuclease 1)
- MPV17 (mitochondrial inner membrane protein MPV17)
- MRPL17 (mitochondrial ribosomal protein L17)
- OPA1 (OPA1 mitochondrial dynamin like GTPase)
- PIF1 (PIF1 5'-to-3' DNA helicase)
- SLC25A33 (solute carrier family 25 member 33)
- SLC25A36 (solute carrier family 25 member 36)
- SLC25A4 (solute carrier family 25 member 4)
- TYMP (thymidine phosphorylase)
